Organism: Homo sapiens
Source: Harmonizome dataset TISSUES Text-mining Tissue Protein Expression Evidence Scores
Set type: tissue
Association: protein-tissue associations from automated text-mining of biomedical literature
Measurement: association by text-mining

Genes (11):
NT5C1A HCN2 TNFSF14 CASP4 BCL2L11 TNFRSF1B TNFRSF1A GAD2 PARP1 ENO2 MBP

Gene set: brain cortex cell line
